# Astigmatism

Organism: Homo sapiens
Source: Enrichr library PhenGenI Association 2021
Set type: genes mapped to variants associated with a trait
Resource: https://www.ncbi.nlm.nih.gov/gap/phegeni

Genes (71):
- ABCA13 (ATP binding cassette subfamily A member 13)
- BICC1 (BicC family RNA binding protein 1)
- USP53 (ubiquitin specific peptidase 53)
- DNAH5 (dynein axonemal heavy chain 5)
- LVRN (laeverin)
- ILDR2 (immunoglobulin like domain containing receptor 2)
- RNF32-DT (RNF32 divergent transcript)
- SATB2 (SATB homeobox 2)
- MIR383 (microRNA 383)
- THSD7B (thrombospondin type 1 domain containing 7B)
- SNX19 (sorting nexin 19)
- SHH (sonic hedgehog signaling molecule)
- MAML2 (mastermind like transcriptional coactivator 2)
- RPL39P (ribosomal protein L39 pseudogene)
- IGBP1P5 (IGBP1 pseudogene 5)
- ADAMTS9-AS2 (ADAMTS9 antisense RNA 2)
- MIR548BA (microRNA 548ba)
- TOX (thymocyte selection associated high mobility group box)
- MEG9 (maternally expressed 9)
- RPL12P32 (ribosomal protein L12 pseudogene 32)
- MAGI1 (membrane associated guanylate kinase, WW and PDZ domain containing 1)
- RNA5SP267 (RNA, 5S ribosomal pseudogene 267)
- KCNE3 (potassium voltage-gated channel subfamily E regulatory subunit 3)
- VAX2 (ventral anterior homeobox 2)
- PDGFRA (platelet derived growth factor receptor alpha)
- MIR4275 (microRNA 4275)
- RPSAP29 (ribosomal protein SA pseudogene 29)
- RPL7P47 (ribosomal protein L7 pseudogene 47)
- LSM1P1 (LSM1 pseudogene 1)
- TUSC3 (tumor suppressor candidate 3)
- DYNLRB2 (dynein light chain roadblock-type 2)
- NRG1-IT3 (NRG1 intronic transcript 3)
- RTF2 (replication termination factor 2)
- MTND1P6 (MT-ND1 pseudogene 6)
- DSC3 (desmocollin 3)
- SMPDL3B (sphingomyelin phosphodiesterase acid like 3B)
- SSR3 (signal sequence receptor subunit 3)
- RPS29P5 (ribosomal protein S29 pseudogene 5)
- SFTA1P (surfactant associated 1, lncRNA)
- MIR302F (microRNA 302f)
- PPP1R10P1 (protein phosphatase 1 regulatory subunit 10 pseudogene 1)
- MAEL (maelstrom spermatogenic transposon silencer)
- LOC101928334 (uncharacterized LOC101928334)
- PLCL1 (phospholipase C like 1 (inactive))
- CHSY1 (chondroitin sulfate synthase 1)
- NUFIP1P1 (NUFIP1 pseudogene 1)
- CASC15 (cancer susceptibility 15)
- LINC00917 (long independently transcribed non-coding RNA 917)
- ERBIN (erbb2 interacting protein)
- LOC401287
- MIR4445 (microRNA 4445)
- LMO7 (LIM domain 7)
- FENDRR (FOXF1 adjacent non-coding developmental regulatory RNA)
- TRIM42 (tripartite motif containing 42)
- XYLT1 (xylosyltransferase 1)
- TNR (tenascin R)
- RPL7P13 (ribosomal protein L7 pseudogene 13)
- RPLP2P4 (ribosomal protein lateral stalk subunit P2 pseudogene 4)
- SUCLG2 (succinate-CoA ligase GDP-forming subunit beta)
- NYAP2 (neuronal tyrosine-phosphorylated phosphoinositide-3-kinase adaptor 2)
- EML6 (EMAP like 6)
- NLN (neurolysin)
- THBS2 (thrombospondin 2)
- CUX2P1 (cut like homeobox 2 pseudogene 1)
- TIPARP-AS1 (TIPARP antisense RNA 1)
- MIR5702 (microRNA 5702)
- RNA5SP208 (RNA, 5S ribosomal pseudogene 208)
- RPL31P42 (ribosomal protein L31 pseudogene 42)
- RPL23AP41 (ribosomal protein L23a pseudogene 41)
- MAF (MAF bZIP transcription factor)
- PRRX2 (paired related homeobox 2)
